Set: male reproductive gland
Species: Homo sapiens
Database: Harmonizome dataset TISSUES Experimental Tissue Protein Expression Evidence Scores
Set type: tissue
Association: protein-tissue associations by integrating evidence from experimental studies
Measurement: association by data aggregation

Genes (1645):
EEF1A1, NRIP1, VHL, HSPG2, COL12A1, FLNB, FLNC, ITIH1, NKTR, GPI, NHERF4, NFE2L1, RPS6KC1, AHNAK2, MYH9, CFD, ABCE1, VMP1, ERGIC1, CALM2, CALM3, CALM1, DMRTB1, MSMB, MYDGF,
CHMP5, LPCAT3, TAGLN, SEC61A1, NPC2, DAG1, KDM1A, BTG1, GGA1, PSMB1, SELENOF, DENND2B, STS, HOXB13, RPL12, IFT88, MTCH2, MTCH1, DRC7, SMPD4, ENO1, MCL1, ODC1, FBXO15, PLA2G6,
GHITM, MAP1B, MAP1S, RPL18A, EPB41L2, WNT2, PCNA, PCNP, ILF3, ILF2, PPT1, G3BP1, DYNC1I2, LAMB2, ADSS2, SAMD4A, SAMD4B, JPT2, CDC42EP4, ABI1, NUCKS1, XRCC5, XRCC6, ELAC2, FTL,
LHPP, SERPINB6, KLHDC2, KLHDC3, HLA-B, MMS19, ZNF410, ACTN1, ACTN4, EZR, RAB6A, GDI2, GDI1, SERF2, PDXK, IQCN, KLHL10, AZIN1, LGMN, ADIPOR1, KCTD19, TUBA1C, TUBA1B, TUBA1A, POMT1,
NPLOC4, EDC3, EXOSC10, MOB4, CALR, CALU, DHX29, NUP62, NFYC, DCN, PPP6C, INTS11, RFPL4A, CALCOCO2, CD24, ISYNA1, SMARCC1, SLC38A2, YBX1, YBX3, YBX2, NCOA4, IDI1, UBA52, HNRNPA3,
HNRNPA1, HSPD1, TPI1, CTSA, CTSB, UBA1, GLUL, GNS, NT5C1B, IP6K2, ACOT13, RPGRIP1, NACA, USP10, USP11, UBAC2, SUPT5H, FXR1, RHBDD2, CHCHD2, RPL7A, NUDC, STRAP, SIGLEC14, KIFC3,
CNBP, YWHAQ, YWHAB, YWHAE, DOCK9, ACSBG2, RPSA2, PPIF, PPIA, NAA50, RRM2, RRM1, SRSF11, SRSF10, DCTN2, DCTN1, DCTN4, RPS4Y1, ITGB1, RAN, HNRNPR, HNRNPL, SNRNP200, PRR30, YY1AP1,
HLA-DQA1, XBP1, C2orf42, RELA, KLK2, KLK3, FDFT1, TEX10, GLO1, CARHSP1, TTC12, TP53I11, COL1A2, WAPL, WBP2, WBP1, COL6A2, MORF4, PCM1, DDX24, BAP1, SHARPIN, ZCCHC17, CHKB, MAPK1IP1L,
DST, CAPZA1, TRPC4AP, RPL37A, AP2B1, SH3GLB2, CHERP, FOS, KRT6A, AEBP1, LTA4H, MROH7, SOD1, VWA1, ISLR, NUP155, SERPINA3, SERPINA4, SERPINA5, COX6C, BUB1, BUB3, NUPR1, NASP, CLDND1,
RIC8A, PHF8, PHF7, RPS26, RPS27, RPS24, RPS25, RPS23, RPS20, RPS21, RPS28, RPS29, CHMP1A, PREB, TMBIM6, TMBIM1, GLG1, ODF2, KIAA2013, TMSB4X, CDKN3, WDR6, WDR1, IRGC, PEBP1,
CBX3, ERCC3, PFKP, PFKM, PFKL, SSR1, SSR2, SSR3, HM13, PGK2, PGK1, OXA1L, CHURC1, CKAP2, CKAP5, PCMT1, OS9, DNAAF8, TMED4, TMED2, HNRNPU, HNRNPK, FASN, HNRNPC, HNRNPF,
SPATA6, SPATA4, GTF3C5, CD99L2, GART, GARS1, EWSR1, SERINC1, SERINC3, PINK1, OTUB1, DCAF6, DCAF5, OAZ2, OAZ3, OAZ1, EEF1G, EEF1D, RPL8, RPL9, RPL6, RPL4, RPL5, RPL3, SCD,
TMEM69, ITM2C, RPL7, PRM1, PRM2, PDXDC1, MIEF1, IGHG1, WDR46, WDR48, C5orf24, MKRN1, MKRN2, PBK, ITM2B, PCYT2, PHGDH, PTGES3, MTREX, DNAJC19, NUP214, TPGS2, NUP210, KIAA0319L, ECH1,
RNFT1, DGCR2, MTFR1, HSPA1A, LAPTM4A, LAPTM4B, ESYT1, GPBP1, MAT2A, RACK1, FHL1, FTH1, BSCL2, UBQLN1, HSD17B12, FLNA, PRKCSH, PSMD8, PSMD1, PSMD3, PSMD2, COPS7B, DKK3, YEATS2, TUBB,
HDAC6, PI4KAP2, HDHD5, CTNNA1, RSL1D1, PTTG1IP, UBE2L3, PLAT, ZC3H14, DHX9, NUP98, GRINA, NUP93, B2M, PSAP, LRPAP1, CNTF, SYPL1, RFX4, APP, RFX2, IGFBP7, IGFBP5, TXNIP, CLIC4,
CLIC1, AP2A2, BRDT, BRD8, BRD2, SUPT20H, ANKLE2, SRRM2, ARHGAP28, MFGE8, OGDH, SEMG1, SEMG2, DAZL, H3-3B, H3-3A, CSNK1A1, RAP1B, LDLR, TFG, LRRC41, ATP6V0A1, ATP5F1A, MATN2, LMNA,
FOXH1, KRT8, SPTBN1, REC8, PHC2, H2AZ1, H2AJ, POLDIP3, YTHDF2, GLB1, UBE2D3, SAP130, APOE, VCF1, PREPL, MBOAT2, MBOAT7, CDCA7L, MORC2, LGALS3BP, NEK4, AURKC, ACADVL, SKAP2, MRPS27,
ZHX3, FBXL5, DES, ACE, ATP5F1B, CLPB, NHERF1, KRT19, KRT18, NBPF1, TM9SF4, TM9SF2, ARIH2, CMTM2, CMTM3, GNG2, FUS, IGHV1-69, HSF1, KPNA6, KPNA2, PPP2R1B, ZMYND12, ZMYND10, PBXIP1,
BOLL, PEDS1, TAF7, HDLBP, KARS1, PRNP, TMEM59, ACLY, LSS, EIF4E2, ACTR1A, CREM, AIDA, TMSB10, QSOX1, TRIM28, GNPAT, BAG6, BAG5, ATXN10, TMPO, NAP1L1, NAP1L4, CANX, ABHD2,
USO1, PSPC1, PTPA, PTGDS, ARPC4, ANKRD36, PRAME, BCKDK, EXOSC3, SKP1, SUN1, USP22, MAEA, MAEL, AHCY, TIMP2, DDX4, DDX5, DDX1, HLA-C, IPO4, IPO5, FADS1, FADS2, PLOD1,
RAD21, CEP70, TSN, SMG9, SF1, DDX39A, ACTB, STARD10, NOP56, MMP2, USP34, SHMT2, UBAP2L, SUPT7L, JUN, WARS1, CTNND1, PIN1, NPAS2, MAN2B1, FSTL1, DPY19L2P2, UBB, UBC, NBR1,
CASC3, TMX4, DAZAP2, TNFRSF10B, NUP88, OGA, PKM, LAMP2, ASAH1, NONO, PARP1, EIF3C, EIF3D, BNIP3L, PTBP1, TICAM2, ARL6IP5, ARL6IP1, MYCBPAP, SEC31A, ANKRD7, LONP1, SQLE, NDUFAF3, PRKAR1A,
TKT, NDFIP1, LY6G5B, BTF3, AGBL5, PSMA2, AKAP8L, PSMA4, AGPAT5, EIF3CL, UBR4, CCNY, CCNI, NCKAP1, UAP1, PIAS4, SDHA, SDHD, SMG7, CAPZB, HMGB1, GEMIN4, TGM2, TGM4, EIF3I,
EIF3L, EIF3M, EIF3B, EIF3E, EIF3F, DNAJB1, DNAJB6, SAE1, PPP1R3E, RBM8A, TMSB15A, ANXA2, ANXA6, MEST, M6PR, PMS2, NXF1, NXF3, PGM1, RPL35A, VPS35, PXN, TARDBP, RIOK3, PFN1,
HYOU1, GATC, CALD1, SYMPK, PPP6R2, NPEPPS, RAB7A, HNRNPH1, HNRNPUL1, PAIP2, DCAF12, UROD, KLHL21, EI24, PRCC, SPIN1, LPP, GLE1, JAM3, GALNT2, COPB1, COPB2, GLB1L, SNX17, SMTN,
TMEM87A, NEFL, SPINT2, MMADHC, EEF1B2, LCA5L, PLS3, HACL1, XPO1, SESN1, SPARC, CIRBP, TBL2, DBI, RUSF1, PRDX6, PRDX3, PRDX2, PRDX1, ZC2HC1C, DEF8, SORD, CSNK2B, ALDH1A1, ALDH1A2,
GPRC5B, RHOC, RHOA, HIGD1A, POLR1B, SPDEF, CTTN, EIF2S3, ENG, SET, SUGP2, SUGP1, TMED10, FARSB, PITRM1, RNASE1, CCDC86, ACRBP, TOMM20, TOP2B, TOP2A, RPL37, NUMA1, RPL31, CNDP2,
EMC1, BSDC1, EXOC5, CENPT, NET1, DHX30, HACD3, PHB1, KANSL3, RBM39, RFPL3S, SPAG6, P4HB, SPAG5, STEAP2, GABARAP, HARBI1, SPON2, RNF38, INTS7, INTS6, TPP1, MYL6, MYL9, MYLK,
YME1L1, GORASP2, SURF4, STK31, DNAAF3, CLEC16A, ASNS, MAP2K2, SCAP, ATP5MC2, PSMF1, CSNK2A1, LDHC, KDM5B, IFT122, PRPS1, ATP2A2, GRN, RETREG1, RETREG2, ATP1A1, ATG4B, HMG20A, MLF1, API5,
VCL, VCP, TUBG1, CLCN7, DNAJA1, RNF138, MYO1C, ZFAND6, ZFAND5, ZFAND4, ZFAND3, CHD4, CAP1, TTC3, POLRMT, ZFP36L1, ADH5, CORO7, BCAT1, HSP90B1, PPP1R7, PPP1R2, CMTR1, HLA-DRB1, DDX23,
DDX20, STOML2, GNAS, PTCD3, AGFG2, SLC44A2, C1S, TPX2, RNF4, ACTR3, CBY2, GDE1, HIPK1, NAPA, LARP1, TMEM123, EIF1, SINHCAF, ZNF692, COPZ1, RUVBL2, RPS3A, DRG1, TCP11, KIF2C,
KIF2B, KIF22, TFRC, INSIG1, PLK1, MAGED1, MAGED2, TRIM41, NRDC, DDOST, HMGN2, HMGN1, EFTUD2, CPSF3, DBF4, NISCH, MDM2, CSNK1D, G6PD, SERPINF1, VPS26A, SREBF1, WSB1, GANAB, ZWILCH,
RAB2A, ACTL7A, ETNK2, SFMBT1, STRADA, SHISA5, TMEM214, TMEM219, TPM3, TPM2, TPM1, FBXW5, CCT6A, CCT6B, CANT1, KAT7, GAPDH, SLC3A2, MS4A14, FSCN3, FSCN1, VARS1, RDH11, MBTPS1, EIF4G2,
EIF4G1, TACC2, ADRM1, RPL38, RPL39, RPL34, RPL35, RPL32, RPL30, ATF4, PLPP3, PLPP1, SDF4, SAMM50, GFPT1, SLC2A14, RPL23A, BSG, GSG1, SARS1, HERPUD1, TRA2B, TSC22D1, AMD1, IARS1,
FGFR1, COXFA4, NDUFA5, EIF5, EIF6, NT5C2, MEA1, C16orf82, CSE1L, MARCKSL1, UNC45A, FHL5, SLC39A1, PRMT2IP, RBM6, RBM5, RBM4, RBMX, FBLN2, FBLN1, VRK3, HSPH1, PLEKHB2, WASF1, WASF2,
YWHAZ, ADAD1, FLII, POC5, SHCBP1L, WLS, CCT8, CCT2, CCT3, CCT7, CCT4, CCT5, STAG3, UBE2V2, CTNNB1, WNK1, RPL27A, PGAM1, HMGA1, MLEC, RAF1, RPL13A, LRPPRC, STAU1, CDC42,
LARS1, RPLP2, RPLP1, RPLP0, KTN1, SLC16A1, HIF1A, DDR1, LRCH4, TMEM266, PEX19, FASTKD4, DCUN1D1, HADHB, HADHA, AP1M1, TKTL1, TKTL2, AFAP1, LUC7L2, MATR3, ATG13, MCM7, MCM6, MCM5,
MCM4, MCM2, SQSTM1, CABS1, SLC25A44, FDXR, ZNF816, CRISP2, RNPS1, DYNC1H1, MFF, MDH2, AKT1, G3BP2, SERPINE2, TNNT2, CAPNS1, C11orf58, TM4SF1, SLC25A3, RTN4, KPNB1, RTN3, HUWE1, RAB18,
RAB10, RAB14, TMEM248, FOXA1, PCLAF, SEC23B, SON, GAA, UGP2, NECTIN2, ATG9A, EHD1, PDIA6, PDIA4, PDIA3, CD164, TTC21A, WHRN, DDX41, CROCC, PRMT5, HMGCR, PLIN3, NEK10, TRIM33,
TRIM36, ADO, MOV10, CELF1, DDB1, FUCA1, GNL3, MTDH, H1-10, CLU, LMAN2, ACTG1, ACTG2, SNORA29, ZNF207, IDH1, RPS15A, QARS, RNH1, ARFGAP2, SACK1H, NPM1, PPP3R2, SCCPDH, SERP1,
PAICS, IMPDH2, JAG1, QRICH1, TERF2IP, MYO3A, RPL41, KEAP1, CUL4B, IMMT, MAPRE1, RNF216, MED24, SEPTIN9, SEPTIN7, SEPTIN6, SEPTIN2, YARS1, SARAF, RAE1, KDELR2, INTS15, ST13, NELL2, WIPI2,
CSRP1, RBM12, MVP, ZC3H11A, CYB5R3, BCAR1, CD99, ABCC4, GOLGA7, DNM2, TRAP1, ZNF281, LDHA, LDHB, CFL1, DNM1L, SERPINH1, RNF10, TMEM212, IPO13, UQCRC2, TUFM, PSMA6, NDRG1, SRSF5,
SRSF7, SRSF1, SRSF3, SRSF2, CISD1, ZNF587, ZER1, TSSK6, SF3B3, PIGT, SAP18, SWT1, PTOV1, AKAP1, AKAP3, CETN3, CDK5RAP3, PMPCB, ATP6V1B2, NUCLEOLIN, GUK1, NCSTN, SHC1, SMPDL3A, BCAP29,
RPL36A, SPDYE3, CLTC, NKX3-1, SNRPN, DNAI1, EEF2, IFITM2, ARFGAP3, ARFGAP1, COX7A2, RTCB, FAM170A, RAB4B, ATP6AP1, ATP6AP2, RBBP7, RBBP4, NARS1, NARF, GSPT1, TOLLIP, PPP2R5C, COX7C, CCIN,
SAXO1, TMEM97, GNAI2, GNAI3, RPS13, RPS12, RPS11, RPS10, RPS17, RPS16, RPS15, RPS14, RPS19, RPS18, MAP1LC3B, EIF4A1, EIF4A2, TLE4, C5orf58, LRWD1, MBD1, MBD3, TUBA3C, TUBA3D, RAB11A,
CLDN4, MRFAP1, DHCR24, PARK7, GUSB, TNFRSF1A, VIM, AP2M1, DAP, GAPDHS, BBS1, CSDE1, VPS35L, ARF3, ARF1, ARF4, RAB11FIP5, CD46, PAK4, PAK6, MFSD2A, CLGN, SMARCA4, SMARCA5, OLA1,
COL6A3, CKB, CUL1, ANXA11, APMAP, CIAPIN1, HSP90AB1, PA2G4, POLR2E, POLR2B, TMEM230, ANKHD1, WASHC1, SUMO1, TMCO1, SUMO2, RNF40, SGK1, ACP2, ACP3, MIR1244-1, VAT1, SCYL1, PRKCA, RER1,
MUL1, ZNF574, RPL14, RPL15, TOMM34, RPL17, RPL10, RPL11, RPL13, RPL18, RPL19, MORF4L2, SAT1, DTX2, OXR1, NSF, UBXN4, ADGRG1, SYVN1, AMZ2, MYH10, MYH11, PPP2R1A, LEF1, PGD,
IVNS1ABP, SF3A1, SF3A3, RANBP3, CAPRIN1, A2M, FAU, HNRNPA2B1, OAT, COG8, COG4, PCBP2, PCBP1, C1QL3, TRMT1, MARS1, SPARCL1, CNOT1, MYO6, GNPDA1, LEPROTL1, STK25, PIWIL2, PIWIL1, SPDYA,
TCF25, NELFCD, ATP5PB, PSME3, TAGLN2, NUP58, DHCR7, GSN, PABPC1, NFATC3, SERBP1, CABYR, RSL24D1, RBM42, PPM1G, CS, RMND5B, PPP1CB, PPP1CC, SRP9, NUCB1, PPP2CA, DDX17, DDX18, HSBP1,
COPA, GPR137, ATF7IP, PNPLA6, WBP11, NPIPB3, SLC35A4, SLC35A2, FYTTD1, TNPO1, ACE2, NCAPD2, LTF, ARL8B, GYG1, ANKRD13A, SLC41A3, CNTN1, TXNRD1, MCM3, COASY, FBXO21, IQGAP2, CST3, ATP6V1G1,
HSD11B1L, CYCS, DDX3X, DDX3Y, MRPS35, ALDH9A1, RPS27A, LAMA3, LAMA5, MAGI1, GPBP1L1, SPATA20, TSPAN3, TSPAN6, AP1G1, HSP90AA1, SCP2, DOK7, PDCD6IP, ACTL6A, HSPA2, HSPA5, HSPA9, HSPA8, HNRNPDL,
SRPK1, RPN1, RPN2, DMAC2, ZNF600, RPS4X, PAPOLA, CYP51A1, SLC25A6, SLC25A5, MED26, RPS7, RPS6, RPS5, RPS3, RPS2, VDAC2, RPS9, RPS8, RPSA, RPL29, RPL28, RPL24, RPL27, RPL26,
RPL21, RPL23, RPL22, ACSL3, ACSL1, TRIM37, TPP2, NEURL1, TMPRSS2, GTF2I, ASH2L, CCNL2, SLC2A5, SLC2A3, SLC2A1, SF3B2, CNIH1, MCRIP2, ADD3, ADD1, IK, GOT2, STMN1, ELOVL5, SUMO3,
ACTA2, SPCS1, PEA15, MGAT4B, BZW1, GMCL1, TPT1, PIP5K1A, APLP2, GK2, CAPN2, TBC1D3P2, POMGNT1, TKFC, DPY19L2, FKBP8, MAN2C1, SNU13, GPX4, ROPN1B, ROPN1L, YIPF2, LRRC75A, YPEL5, EIF4E,
EIF4B, SND1, RPL10A, USP1, USP2, USP7, BGN, APH1B, STAT1, ALDOA, FAAH, KRABD1, SNHG32, SELENOT, ATRN, ITGA3, ITGA5, ITGA6, CRTAP, ADPGK, CFI, AAAS, SIDT2, PRKAR2A, MAGT1,
PHACTR4, TIMM44, ERGIC3, DLGAP4, DLGAP5, CAMKK2, CHMP3, RPL36AL, CHMP7, JPT1, ENTPD6, LRRC27, LRRC20, CFAP210, PDK2, ALPL, GOLGA8F, GOLGA8A, PTPMT1, ATP5F1C, RAB3GAP1, SGSM3, GGA3, GGA2, PSMB7,
PSMB5, PSMB4, PSMB2, LMBR1L, CIBAR1, SYCE1, PHAX, ZPBP, SLC17A5, ST7, PPP3CC, GPATCH2, NBL1, TTC29, IFT56, ENO4, SORBS1, SORBS2, FKBP10, BCLAF1, FKBP1A, EPB41L3, EPB41L5, ACSS2, ACSS1,
PACRG, UFD1, SAFB, NGLY1, LMX1A, ADAM15, HAGH, DCAF1, CDC37, CCNA1, PPP1R13B, ATP7A, MGA, MGP, GAS2L1, CDC42EP3, ABI2, TIMP1, MEIS2, OPTN, ACACB, ZDHHC3, CYFIP1, NUP188, GLT8D1,
EXD2, ELP3, ELP2, SPATA16, SPATA18, CITED1, HLA-A, BEX3, ABLIM1, RAB6B, SPART, HGSNAT, TRMT112, MPC2, SYNCRIP, ALG8, ALG1, INSL3, FECH, KLHL12, KLHL17, MEAF6, NOTCH2, GPHRB, ADIPOR2,
MARK3, TPD52L2, TPD52L3, WDR11, USP9X, CATSPERE, PLOD3, APEH, KCTD10, SLC25A37, SLC25A39, EEIG1, PCID2, STOM, SSRP1, ALDH3A2, ANAPC5, PSMD11, PSMD10, PSMD13, RTF2, LOXHD1, CEP43, CHPF, ZFHX4,
DHX40, PFN2, PPA1, SSX2IP, DCXR, CCNI2, CYTH2, PAM, ARCN1, TLE5, HSPA4L, PDHA1, LYPD4, CALCOCO1, RGS5, LSM4, MARCHF10, PLCD1, SOS1, FAM27C, GTF2H1, COX7A2L, SLC38A7, SLC38A1, SLC38A9,
STIP1, POM121L4P, CDIPT, NCOA1, UBXN11, POTEM, DAW1, TYMS, WWP2, WWP1, CTSD, CTSF, AFF4, PDPN, PDPR, TMEM94, UBA2, PWP2, PENK, JARID2, IP6K1, GOLGA8DP, NR5A1, CACTIN-AS1, SYNGR2,
USP16, USP14, INPP1, CRKL, ZNF512, TSPYL6, TSPYL2, GSTA1, DYNLT1, RNF207, SYNPO2, ETFRF1, SPMIP4, PLD3, SCNN1A, TSLIG3A, SMIM14, RUSC1, PPIB, KBTBD4, RBM23, ARL1, TSR1, RWDD2B, GFM1,
GFM2, SLC4A4, SLC4A2, DCTN5, PLCL2, EXT2, MAP3K20, RNASEH2C, AHI1, C1QBP, RAD54L, ABCB6, HERC2, PRR35, MKNK2, MKNK1, OSBP2, STIM1, TBCCD1, MAP4, CAMLG, TOM1L2, ANKMY1, HK2, HK1,
PDHB, AARS1, PEF1, PPHLN1, RRN3P2, GDAP2, TUG1, UBTF, CDCA8, CRISPLD2, UBE2R2, COPS8, COPS2, COPS3, COPS4, COPS5, IGF2, ZNF337, FAM168B, CXADR
